Transcription factor: SOX13 (SRY-box transcription factor 13) (part 1 of 3)
Species: Homo sapiens
Database: UniBind robust binding sites
Method: ChIP-seq peaks with a well-placed motif match, within 1000 bases of a transcription start site; from most of the collection's experiments

Genes with a site, most supported first (7254):
GNB1 ESPN AL031848.1 KLHL21 ENSG00000238290 EIF2S3P1 ENSG00000232663 H6PD LINC02606 AL928921.1 KIF1B KIAA2013 TMEM51 TMEM51-AS1 SRARP RNU1-2 UBR4 EMC1-AS1 ENSG00000240490 AL139254.3 RAP1GAP AL445648.1 STMN1 MIR3917 PAFAH2
SESN2 MED18 TINAGL1 ENSG00000229167 KHDRBS1 BSDC1 ZNF362 AC099565.1 MRPS15 MACF1 NFYC LOC100128362 AL391730.2 ENSG00000204060 AC099795.1 DMAP1 RPS8 SNORD46 AL592166.1 SNORD55 DYNLT4 ENSG00000290041 MUTYH NASP ENSG00000289407
ENSG00000233203 USP24 C8A NFIA ITGB3BP EFCAB7 SLC35D1 GADD45A USP33 SPATA1 GNG5 ENSG00000267561 LMO4 MTF2 ENSG00000225297 FNBP1L BCAR3 DNTTIP2 AL589990.1 NTNG1 SORT1 GNAT2 EPS8L3 AL450468.2 STRIP1
LOC105378895 SLC16A1 ENSG00000226419 ENSG00000225650 AL136376.1 RNVU1-19 AC253572.2 RNVU1-2A PDZK1 TXNIP RNVU1-21 MIR5087 H2BC21 BOLA1 H2AC20 H2AC21 VPS45 ENSG00000285184 ENSG00000285554 MRPS21 SELENBP1 S100A2 S100A16 EFNA1 LAMTOR2
UBQLN4 LMNA MEX3A BCAN-AS2 VANGL2 B4GALT3 ATF6 ATF6-DT UAP1 ENSG00000259788 NUF2 RGS5 LOC127814295 AL358115.1 TADA1 ATP1B1 SLC19A2 Z99572.1 SRP14P4 TNFSF4 C1orf220 TOR1AIP1 AL353708.3 ENSG00000228918 GS1-204I12.4
LINC00862 INAVA TMCC2 LEMD1 RASSF5 C4BPB RNU5A-8P LINC00467 ENSG00000287033 SLC30A1 AL356310.1 RPL23AP18 ATF3 AL592402.1 LOC102723834 H3-3A ENSG00000270598 LIN9 ENSG00000287627 GJC2 ENSG00000271399 ENSG00000289057 LINC01348 RPL23AP23 GNG4
NID1 DRC8 ENSG00000272195 ZNF670-ZNF695 ZNF670 AKR1C3 LOC124900291 FAM107B ENSG00000235020 SKIDA1 MLLT10 KIAA1217 ENSG00000228816 CREM AL392046.1 SNORD3J RASSF4 TMEM72-AS1 AL353801.3 DKK1 PRKG1-AS1 LOC105378305 MBL2 ENSG00000221184 PALD1
SPOCK2 USP54 AC063962.1 ZNF503 ZNF503-AS2 AL583852.1 ZMIZ1-AS1 RGR KIF20B AL157400.3 PCGF5 BTAF1 EXOC6 ENSG00000232805 MYOF FRA10AC1 FRAT2 ENSG00000225850 ABCC2 DNMBP-AS1 BLOC1S2 SCD ENSG00000231188 NT5C2 XPNPEP1
TCF7L2 ENSG00000233547 ABLIM1 NANOS1 MCMBP AL391425.1 FGFR2 RNU6-728P IKZF5 ACADSB FAM53B ENSG00000279982 IGF2 IGF2-AS DCHS1 EIF3F AC091053.2 USP47 ENSG00000255400 AC013549.3 SOX6 TSG101 ENSG00000289499 FANCF RNA5SP338
BBOX1 METTL15 DCDC1 DNAJC24 CAPRIN1 LOC101929918 SLC1A2 TRIM44 AC068205.2 ALKBH3-AS1 AC087521.3 PHF21A MDK AMBRA1 MIR3161 TMEM216 RPS2P37 AP003306.1 WDR74 RNU2-2 SLC3A2 PLAAT5 RNU6-45P TRPT1 NUDT22
TM7SF2 AP003068.1 MALAT1 AP000769.2 RN7SL309P CFL1 MUS81 B4GAT1 B4GAT1-DT PC KDM2A CLCF1 ENSG00000256514 AP003419.3 PPP6R3 IGHMBP2 MRPL21 CCND1 PLEKHB1 ENSG00000256098 KCNE3 NEU3 RAB30 RAB30-DT AP003128.1
CHORDC1 ENSG00000280367 TAF1D BKGD ENSG00000284057 ENSG00000245552 YAP1 TMEM123 ENSG00000281655 CASP4 TMPRSS5 APOC3 PAFAH1B2 ENSG00000254678 RPS25 TRAPPC4 ENSG00000283704 OAF SORL1-AS1 ENSG00000255045 RNU6-874P SLC6A12 ENSG00000289832 ENSG00000250770 CD9
C12orf57 RNU7-1 U47924.2 SLC2A14 ENSG00000290484 A2M ETV6 CDKN1B RNU6-491P EPS8 AC073651.1 ETNK1 ETNK1-DT SOX5 AC022509.4 ITPR2 SINHCAF DENND5B KIF21A TMEM117 PLEKHA8P1 ANO6 ARID2 ENSG00000289229 SCAF11
ENSG00000289046 SLC38A2 KMT2D FAM186A AC008121.2 SLC11A2 KRT7-AS KRT18 KRT8 IGFBP6 SOAT2 NFE2 TMT1B RAB5B AC034102.8 MYL6 MYL6B-AS1 PAN2 NAB2 CTDSP2 MIRLET7I LINC01465 AC048341.2 AC022511.1 CSRP2
AC124784.1 E2F7 ACSS3 METTL25 CCDC59 HAL ENSG00000257878 BLTP3B BLTP3B-DT PAH CORO1C ACACB ATXN2 ATXN2-AS PLBD2 ENSG00000257359 Y_RNA MED13L WSB2 PRKAB1 SIRT4 HNF1A-AS1 ENSG00000252192 SBNO1 SBNO1-AS1
MIR8072 LOC105370047 UBC MIR5188 LINC02418 AC055717.2 ENSG00000279650 PUS1 ENSG00000255992 ZNF84 ZNF84-DT LATS2 TNFRSF19 PARP4 AL160035.1 LINC00543 N4BP2L1 AL139383.1 ENSG00000288767 ELF1 ENSG00000226519 SMIM2-AS1 CPB2 LCP1 LPAR6
RNASEH2B ENSG00000233672 UTP14C MRPS31P5 AL353660.1 TBC1D4 LMO7 ENSG00000285448 AL137139.2 TPP2 ING1 ARHGEF7 ARHGEF7-AS2 TUBGCP3 AL356740.3 OSGEP APEX1 RPGRIP1 ENSG00000256221 AJUBA BCL2L2 MYH7 DHRS1 NOP9 DTD2
EAPP RPL23AP70 SEPTIN7P1 SLC25A21 SLC25A21-AS1 FOXA1 FKBP3 FANCM VCPKMT PYGL AL163953.1 LINC02331 ATG14 AP5M1 EXOC5 HIF1A ENSG00000258777 PLEKHG3 GPX2 RAD51B ACTN1 AC004817.3 ENSG00000133961 ACOT1 ENSG00000259687
HISLA KCNK10 FOXN3 FOXN3-AS1 SERPINA6 SERPINA11 AL049839.3 CCNK MIR654 MIR300 MIR376B MIR376A1 ENSG00000258404 EXOC3L4 AL132712.1 LINC02280 ZNF770 LOC105370777 SRP14 SRP14-DT BMF KNL1 NDUFAF1 SHF AC051619.8
SLC30A4 ENSG00000179362 BLOC1S6 ENSG00000260170 MIR7973-1 MIR7973-2 LOC107983981 AC025271.3 AC084781.1 RPL21P117 ENSG00000240163 TPM1 ENSG00000259498 SLC51B PARP16 RNU5B-1 IGDCC3 RAB11A SMAD6 SMAD3-AS1 TLE3 RNU6-745P AC009269.5 PKM IMP3
ISL2 MIR549A ZSCAN2 ENSG00000259699 RN7SL346P ENSG00000289200 CHD2 ENSG00000259702 AC012409.1 LINC02251 ENSG00000259579 DECR2 CIAO3 MSRB1 TRAF7 SNORD60 SNHG19 ENSG00000281010 ATP6V0C ENSG00000259784 IL32 IFT38 DNASE1 GLIS2-AS1 ATF7IP2
AC131391.1 ENSG00000262801 LINC02186 AC026401.1 NDE1 ARL6IP1 ENSG00000260342 TMC5-AS1 GDE1 GP2 ACSM1 REXO5 ERI2 QPRT TBX6 CD2BP2 ENSG00000260219 ZNF764 MIR762HG MIR4519 BCKDK ARMC5 AC074050.2 CLUHP3 ENSG00000260782
DNAJA2 DNAJA2-DT SIAH1 NKD1 NOD2 AC009166.3 ENSG00000261047 LOC388282 USB1 ENSG00000260851 ENSG00000288854 NFATC3 AC020978.4 EXOSC6 ATXN1L HP HPR PMFBP1 AC009075.1 ZFHX3 ZNRF1 MAF AC099524.1 OSGIN1 CA5A
MC1R RPH3AL ENSG00000262294 CRK MIR22 ASPA GLTPD2 ENSG00000280254 ENSG00000230201 ACADVL DLG4 PLSCR3 TMEM256 ENSG00000262481 AURKB ENSG00000230647 AC002553.1 UBB AC104024.3 LLGL1 ALDH3A1 SPECC1 ENSG00000273171 VTN CDK5R1
PGBDF TAF15 AC015849.2 SYNRG AC243585.2 PCGF2 CDK12 ERBB2 PGAP3 ORMDL3 PSMD3 CSF3 ENSG00000265799 NR1D1 KRTAP3-1 KRTAP2-3 JUP CNP VPS25 AOC4P G6PC1 BRCA1 NBR2 ENSG00000279602 ETV4
ENSG00000267166 AC007993.2 G6PC3 HEXIM2-AS2 NFE2L1 AC005920.4 AC005920.1 AC005920.3 SPAG9 MSI2 CUEDC1 AC015813.1 Metazoa_SRP MIR4729 RNU6-450P PPM1D INTS2 MAP3K3 APOH ENSG00000227036 CPSF4L GPRC5C H3-3B AC087289.5 CYGB
AC015802.5 ENSG00000267084 LOC105274304 AC111182.1 SEPTIN9 LINC01987 TMC6 TK1 AFMID PGS1 LOC124900399 LGALS3BP C1QTNF1-AS1 CBX2 LINC01979 RNF213 ENSG00000279692 PCYT2 TGIF1 MIR3976HG RALBP1 GNAL ENSG00000267656 ENSG00000265758 CABLES1
TTR RNF125 ENSG00000263917 ZNF397 AC090229.1 MIR4527HG ZBTB7C SMAD7 RN7SL310P MRO ENSG00000267396 LMAN1 AC064801.1 LINC01909 PLPP2 SHC2 ENSG00000267530 LOC101928450 CFD CIRBP PLEKHJ1 MIR6789 TLE6 TJP3 PIAS4
FUT5 INSR MIR4999 NFILZ ZNF121 LDLR ANGPTL8 CCDC159 ZNF833P JUNB CALR YJU2B ENSG00000266913 DDA1 GDF15 MIR3189 ZNF101 ZNF254 AC092279.1 NUDT19 ENSG00000267475 LSM14A GRAMD1A AC002128.2 ZNF529
ZNF529-AS1 RPS19 ENSG00000213904 ZNF428 CEACAM16-AS1 TOMM40 ENSG00000267282 APOC2 NKPD1 PRKD2 SULT2A1 CYTH2 LOC105372430 PPP1R15A SNORD33 SNORD32A COX6CP7 FCGRT PTPRH PPP6R1 A1BG ENSG00000236790 U91324.1 ID2-AS1 ID2
YWHAQ AC092687.1 GREB1 NBAS GACAT3 AC023137.1 HS1BP3-IT1 APOB AC010872.2 TP53I3 PPM1G NRBP1 LOC105374378 AC074011.1 QPCT ENSG00000285925 LINC02613 SOS1 ZFP36L2 LINC01126 EPCAM ENSG00000234690 PSME4 ACYP2 AC092839.2
RTN4 PUS10 PEX13 ENSG00000226756 ENSG00000288986 MEIS1 PCBP1-AS1 PCBP1 TIA1 CCT7 NAT8 LBX2 LBX2-AS1 AC005041.3 AC104135.1 EVA1A-AS TMSB10 CAPG USP39 C2orf68 KRCC1 FABP1 SNRNP200 MITD1 MRPL30
MAP4K4 ENSG00000281162 ENSG00000289167 GCC2 BCL2L11 IL37 LINC01191 ENSG00000224967 DBI C2orf76 LINC01101 AC073257.1 RNU4ATAC ENSG00000265451 HNMT LRP1B ENSG00000229143 FMNL2 AC012066.2 NR4A2 ACVR1 PKP4-AS1 TANK ENSG00000224467 PSMD14-DT
TTC21B STK39 ENSG00000288958 AC104088.3 LOC105373742 CDCA7 LOC100289479 ATF2 MIR933 AC096649.1 NFE2L2 AC079305.1 OSBPL6 MIR4437 ENSG00000289389 DNAJC10 GLS AC005540.1 MYO1B MYO1B-AS1 ENSG00000226242 SF3B1 COQ10B CFLAR TMEM237
AC007279.2 ALS2 FZD7 AC069148.1 NBEAL1 KLF7 MIR7845 PLEKHM3 ENSG00000288732 PECR TMEM169 XRCC5 VIL1 USP37 CNOT9 CYP27A1 MOGAT1 MRPL44 IRS1 AC010735.2 CCL20 PTMA USP40 AGAP1-IT1 RAB17
RAB17-DT RAMP1 GPR35 AGXT NEU4 AL034548.1 C20orf96 RBCK1 TMEM230 CRLS1 BTBD3 AL136460.1 AL035045.1 KAT14 XRN2 AL117332.1 ENSG00000233492 LOC105372564 LINC00261 FOXA2 ACSS1 NINL LOC101929698 EIF2S2 ROMO1
NFS1 ENSG00000289373 PPP1R16B CHD6 HNF4A NCOA5 SLC35H1 LOC124904917 ZNFX1 ZFAS1 SNORD12C ENSG00000274760 ENSG00000277830 AL161937.1 LINC01275 ADNP ADNP-AS1 ZNF217 MIR4756 NELFCD ENSG00000285091 AL389889.2 CABLES2 ENSG00000275437 AL357033.3
SLCO4A1-AS1 RTEL1 ZNF512B AL355803.1 NRIP1 AJ009632.2 ENSG00000226580 RWDD2B LINC00189 GRIK1-AS3 ENSG00000237945 CLDN14 ENSG00000289445 BRWD1 ENSG00000255568 HMGN1 FAM3B C2CD2 TFF3 TMEM97P1 TXNRD2 SERPIND1 CRKL ENSG00000275361 ENSG00000253889
CHEK2 Z93930.3 ZNRF3-AS1 THOC5 SEC14L4 PATZ1 ENSG00000213888 ENSG00000236054 SYN3 Z82244.2 Z82244.1 MYH9 MPST TMPRSS6 CBY1 FAM227A SUN2 LOC124905119 RPL3 SNORD43 PACSIN2 TBC1D22A TRCR1 MOV10L1 SETMAR
SSUH2 RPL15 NKIRAS1 RARB KLHL25P1 STT3B ENSG00000288926 CNOT10 AC099541.1 CTNNB1 SEC22C NKTR CCDC13-AS1 TCAIM AC104187.1 C3orf86P LRRC2 CRIPTO CELSR3 ENSG00000228350 IMPDH2 AC137630.3 USP4 HYAL2 HEMK1
CISH MAPKAPK3 WDR82 NEK4 SPATA12 MAGI1-IT1 LRIG1 AC114401.1 FOXP1 MTCO3P47 CGGBP1 C3orf38 NFKBIZ CIP2A DZIP3 ZBTB20 LOC124909412 CD86 HSPBAP1 CHST13 LINC01565 TMCC1 AMOTL2 ANAPC13 CEP63
ENSG00000288700 ZBTB38 DIPK2A ENSG00000279320 PLSCR5 CP TM4SF1 TM4SF1-AS1 GPR171 AADACP1 PLD1 TMEM212 LINC02068 PIK3CA-DT KLHL24 EHHADH MIR5588 MAP3K13 IGF2BP2 ST6GAL1 MASP1 BCL6 ENSG00000229155 LINC02028 ENSG00000232874
TMEM44 ENSG00000229334 LOC124909475 BDH1 DRC9 RPL35A FGFRL1 KIAA0232 SLC2A9-AS1 PPARGC1A RFC1 SNORA26 DANCR LOC107986281 MIR4449 ENSG00000287534 REST UGT2B4 UTP3 ALB CXCL2 ENSG00000289241 G3BP2 CCNG2 RASGEF1B
LIN54 COPS4 ARHGAP24 HSD17B11 ENSG00000249262 TIGD2 AC105445.1 ADH4 MTTP SLC9B2 ENSG00000248740 GSTCD INTS12 ELOVL6 LOC105377366 AP1AR ENSG00000260526 SPRY1 ENSG00000251526 LINC01091 MGST2 CLGN ENSG00000240992 LSM6 RPS3A
SH3D19 FGA HMGB2 ENSG00000288728 SAP30 SAP30-DT AGA AC099343.2 IRF2 IRF2-DT AC099343.4 ACSL1 SORBS2 F11 ENSG00000249539 ENSG00000279908 ENSG00000188002 SDHAP3 DAP DAP-DT ENSG00000286970 AC034232.2 PRLR RICTOR ENSG00000289196
AC008964.1 SELENOP AC008875.3 ENSG00000177738 ENSG00000251131 AC025175.1 NSA2 GFM2 FAM169A ENSG00000289639 ENSG00000242198 ARRDC3-AS1 AC008592.2 FER WDR36 AC008572.1 STARD4-AS1 NREP TRIM36 SEMA6A HSD17B4 ALDH7A1 RNA5SP192 ENSG00000288758 CDKL3
UBE2B ENSG00000273345 PAIP2 SLC23A1 ENSG00000254363 TMCO6 VTRNA1-3 ARHGAP26 MIR5197 FBXO38 SH3TC2 MIR584 SH3TC2-DT ENSG00000241907 CD74 RPL21P57 AC091979.2 MIR3142HG CCNG1 ENSG00000254186 UBTD2 LOC105377730 LINC01484 RNF44 FGFR4
PRR7 ENSG00000246334 HNRNPAB ENSG00000289390 RUFY1 HNRNPH1 MIR4638 TRIM41 ENSG00000289842 ENSG00000230438 SERPINB6 RPS25P7 ECI2 ECI2-DT AL136309.4 GCNT2 PAK1IP1 C6orf52 ENSG00000145979 ENSG00000289257 GFOD1 JARID2 JARID2-AS1 RNU6-645P RBM24
ENSG00000287559 LNC-LBCS C6orf62 LINC02828 H4C2 H3C3 H2BC4 ENSG00000291336 H3C6 ENSG00000237154 AL031118.1 ZSCAN16 ZSCAN9 ZKSCAN4 ZSCAN31 ENSG00000289467 ENSG00000290051 ZSCAN12 SCAND3 ABCF1 ENSG00000290047 PPP1R18 TUBB HCG20 MCCD1
ENSG00000204422 ENSG00000255552 CLIC1 HSPA1A HSPA1L HSPA1B ENSG00000289829 PBX2 PHF1 BLTP3A STK38 PIM1 ZFAND3 ZFAND3-DT ENSG00000237947 LINC01276 PGC YIPF3 POLR1C SCIRT AL109615.4 SLC35B2 MEP1A TNFRSF21 PTCHD4
AL353138.1 LOC100505985 GSTA4 RN7SK GCLC LINC01564 LRRC1-DT PTP4A1 ENSG00000289911 SCAT8 FAM135A MTO1 EEF1A1 LINC02542 SYNCRIP ENSG00000271793 ZNF292 LOC124901355 PNRC1 PNRC1-DT LIN28B RNU6-1106P PDSS2 RPL23AP50 FOXO3
REV3L TRAF3IP2-AS1 DSE TSPYL4 TRAPPC3L CALHM5 ASF1A NCOA7 ECHDC1 VNN3P HEBP2 ENSG00000215878 NHSL1 ABRACL CITED2 AL138916.2 ENSG00000236591 KATNA1 RNU6-813P ENSG00000288520 ARID1B WTAP SLC22A3 LOC112267969 AFDN
AL606970.1 PHF10 AL354892.1 AL354892.2 AL049612.1 FAM120B LOC105375118 INTS1 LINC02983 DAGLB ENSG00000244167 LINC02889 MALSU1 ENSG00000235669 ENSG00000196295 GARS1 KBTBD2 HERPUD2 HERPUD2-AS1 ANLN ELMO1 RALA AC004837.4 DBNL ENSG00000288746
ENSG00000290107 HUS1 GRB10 CCT6A PSPH BNIP3P11 BAZ1B PTPN12 SRI CDK6 ENSG00000231170 CYP3A43 LOC105375423 ZKSCAN1 ZNF3 TFR2 EPO SERPINE1 ENSG00000242154 IFRD1 WASL WASL-DT CALU CALD1 TMEM140
LUC7L2 FMC1 FMC1-LUC7L2 TCAF1 EZH2 ENSG00000286171 AC073140.2 WDR86 WDR86-AS1 LINC01022 MIR5707 MTMR9 AF131216.4 CTSB LONRF1 ENSG00000253257 SLC7A2 FGL1 PCM1 ASAH1 ENSG00000245281 EGR3 LOC254896 ENSG00000284956 ADAM28
CLU MIR6843 MIR3622B MIR3622A KIF13B TTI2 SNORD13 NSD3 AC087623.2 AC087518.1 POLB CYP7A1 CA8 SLCO5A1 SLCO5A1-AS1 AC111149.2 STAU2-AS1 LINC01607 LOC124901966 ZBTB10 TRIQK RBM12B RBM12B-DT RBM12B-AS1 RNF19A
NACA4P KLF10 ATP6V1C1 AP003550.1 MAL2 DEPTOR ENSG00000245330 PCAT2 CCAT2 NDRG1 LINC02055 SLC45A4 ENSG00000253196 DGAT1 AK3 RCL1 DMAC1 SNAPC3 SAXO1 RRAGA UBE2R2 RNF38 ENSG00000291061 ENSG00000289159 KIF27
RNU6-669P PTCH1 AL161729.1 AL354861.3 LOC158434 SLC35D2-HSD17B3 CDC14B ENSG00000228957 TDRD7 AL512590.3 TRMO AL499604.1 ENSG00000271086 SLC44A1 DNAJC25 DNAJC25-GNG10 LRRC37A5P RGS3 AMBP GSN MIR181A2HG LRSAM1 RPL12 EEIG1 ENSG00000204055
IER5L PRRC2B SURF6 SARDH ENSG00000273066 RNF208 NRARP EXD3 NOXA1 EHMT1 ENSG00000255585 ARSD ARSH ARSF TBL1X LOC105373133 ACE2 ACE2-DT SYAP1 TXLNG PDHA1 EIF1AX PCYT1B DDX3X MAOB
ENSG00000236751 ZNF41 ENSG00000196741 PHF8 ITGB1BP2 RHOG2P ARMCX5 ARMCX5-GPRASP2 SERPINA7 RIPPLY1 SLC6A14 IL13RA1 RNY3P16 SOWAHD TMEM255A MBNL3 RBMX ENSG00000268663 ENSG00000225880 LINC01128 ENSG00000230021 ENSG00000272438 SAMD11 ISG15 HES4
AL645608.1 CCNL2 SSU72 SSU72-AS1 FNDC10 ENSG00000286989 SLC35E2B FAAP20 AL590822.1 RER1 AL139246.4 ENSG00000238164 TPRG1L AL513320.1 CEP104 DFFB KCNAB2 ICMT ICMT-DT GPR153 HES2 PLEKHG5 PHF13 THAP3 DNAJC11
ENSG00000228750 PARK7 ENSG00000227634 AL357552.2 SLC2A7 ENSG00000289914 SPSB1 ENSG00000233268 ENSG00000264881 CENPS CENPS-CORT AL139424.1 PEX14 ENSG00000215785 MASP2 DISP3 MTHFR RNU5E-4P PLOD1 PRDM2 CASP9 DNAJC16 AGMAT ENSG00000224459 ZBTB17
CPLANE2 NECAP2 LINC01783 ENSG00000186301 CROCCP2 BX284668.6 ENSG00000290122 RCC2 ENSG00000290096 KLHDC7A TMCO4 UBXN10 PLA2G2C FAM43B HP1BP3 EIF4G3 ENSG00000236936 HSPG2 ENSG00000283234 ENSG00000285794 CDC42 ZBTB40 LUZP1 ENSG00000289014 HNRNPR
GALE H3P1 STPG1 CLIC4 SYF2 AL031432.4 TMEM50A ENSG00000259984 MAN1C1 PDIK1L CRYBG2 HMGN2 RPS6KA1 ARID1A ZDHHC18 ENSG00000289554 NR0B2 TENT5B AL445490.1 IFI6 CHMP1AP1 THEMIS2 DNAJC8 AL353622.2 PHACTR4
RCC1 GMEB1 SRSF4 PUM1 FABP3 ENSG00000235790 COL16A1 AL354919.1 AL136115.1 KPNA6 CCDC28B ENSG00000254553 ZBTB8B ZBTB8A RBBP4 TSLIG1 ZMYM1 ENSG00000228348 SFPQ AGO1 MNMIP1 EVA1B AL591845.1 MIR6732 MEAF6
SNIP1 MANEAL ENSG00000284623 RHBDL2 AKIRIN1 RNA5SP44 PABPC4 SNORA55 HPCAL4 LINC02811 TMCO2 ENSG00000290111 CITED4 AC119677.1 CTPS1 FOXJ3 RIMKLA PPIH CLDN19 SVBP RNU6-880P EBNA1BP2 CFAP57 C1orf210 PTPRF
LOC124904721 B4GALT2 SLC6A9 ERI3 RNU6-369P TMEM53 ARMH1 RNU5D-1 RNU5E-6P ZSWIM5 LINC01144 AKR1A1 TMEM69 MAST2 MOB3C TAL1 FOXD2 LINC02808 RNF11 OSBPL9 RNA5SP48 TXNDC12 BTF3L4 ZFYVE9 RN7SL788P
RPL9P12 ORC1 PRPF38A AL591167.1 ECHDC2 ENSG00000230953 LOC100652967 SCP2 DIO1 LDLRAD1 SSBP3 FAM151A TTC4 ENSG00000199831 AL603840.1 LINC01767 RPL23AP85 FYB2 MYSM1 JUN LOC101926907 ENSG00000290013 AL136985.2 AL136985.1 ENSG00000237352
HOOK1 NFIA-AS2 USP1 AL445205.1 JAK1 ENSG00000288804 ENSG00000231622 LEPR ENSG00000235200 SRSF11 AL353771.1 CTH AC105271.1 CRYZ TYW3 MSH4 MIGA1 RNA5SP21 FUBP1 DNAJB4 AC103591.3 TTLL7 RPF1 SSX2IP BCL10
ENSG00000223653 DDAH1 AC092807.2 AC092807.3 SH3GLB1 CLCA4-AS1 LOC105378831 LINC01140 PKN2 GBP3 GBP2 LOC105378842 LRRC8B AL596214.1 ZNF644 RN7SL653P RPAP2 GLMN DIPK1A MIR760 AL049796.1 GCLM ABCD3 AC118469.2 CNN3
SNX7 FRRS1 ENSG00000231996 RTCA ENSG00000224616 S1PR1 ENSG00000225938 VAV3 SLC25A24 AL359258.2 ENSG00000280186 EEIG2 GPSM2 CLCC1 TMEM167B TMEM167B-DT ATXN7L2 AMPD2 AL158847.1 CHIAP1 CIMAP3 RAP1A LOC101928718 DDX20 CTTNBP2NL
MIR4256 ENSG00000261595 RSBN1 AL137856.1 AP4B1-AS1 OLFML3 BCAS2 ATP1A1-AS1 AL390066.2 PTGFRN HMGCS2 AL592494.1 EMBP1 AL592494.2 RNVU1-31 ITGA10 PEX11B GNRHR2 LIX1L-AS1 RBM8A ENSG00000280778 ENSG00000289565 POLR3GL ANKRD34A RNVU1-6
ENSG00000233396 AC239799.2 ENSG00000287978 ENSG00000290578 RPL7AP15 FMO5 BCL9 LOC128071544 RNU1-155P RNVU1-2 MIR6077 MTMR11 PLEKHO1 FALEC ADAMTSL4 MIR4257 ENSA GOLPH3L CTSK RNU6-1309P ARNT ANXA9 MINDY1 SEMA6C ENSG00000289288
RN7SL444P POGZ CELF3 MRPL9 OAZ3 C2CD4D ENSG00000234614 THEM4 S100A11 S100A4 S100A1 CHTOP ENSG00000271853 AL162258.2 ILF2 INTS3 SLC27A3 ENSG00000231827 SLC39A1 CREB3L4 AL358472.3 RAB13 ENSG00000285641 RPL34P5 TPM3
MIR190B UBAP2L LTAP1 HAX1 ADAR PBXIP1 FLAD1 ENSG00000289103 EFNA4 EFNA4-EFNA3 THBS3 ENTREP3 MSTO1 AL353807.2 ENSG00000203761 LOC124904686 RXFP4 ARHGEF2 LOC105371729 SSR2 LOC124900449 SLC25A44 PMF1 PMF1-BGLAP PAQR6
TSACC CCT3 RHBG AL139130.1 MEF2D GPATCH4 NES HDGF PRCC INSRR AL138900.1 CRPP1 TAGLN2 KCNJ10 KCNJ9 ATP1A4 PEX19 ITLN2 F11R UFC1 USP21 AL590714.1 ADAMTS4 NDUFS2 APOA2
NR1I3 MPZ CFAP126 ENSG00000288670 FCRLA NOS1AP AL596325.2 MGST3 ENSG00000215838 AL451074.5 POU2F1 ENSG00000272205 CREG1 ADCY10 GPR161 TIPRL RPL34P1 ENSG00000227722 AL031275.1 AL031726.2 LINC00970 ENSG00000285622 ENSG00000289466 BLZF1 NME7
SELL KIFAP3 GORAB GORAB-AS1 FMO6P MYOCOS METTL13 DNM3 KLHL20 ENSG00000270084 ZBTB37 GAS5 SERPINC1 RC3H1 RC3H1-DT RABGAP1L RABGAP1L-AS1 CACYBP LOC105371622 KIAA0040 TNR COP1 ENSG00000236021 CRYZL2P-SEC16B RASAL2
RASAL2-AS1 SNORA63 ANGPTL1 SOAT1 AXDND1 CEP350 AL353708.1 ENSG00000230124 STX6 MR1 RGL1 NIBAN1 ENSG00000279838 IVNS1ABP RNU7-183P HMCN1 F13B NR5A2 ASCL5 TMEM9 AC103925.1 LAD1 AC119427.1 AC096677.2 CSRP1
TIMM17A RNPEP LGR6 ACTG1P25 ENSG00000291234 LINC01353 ENSG00000288925 ATP2B4 ENSG00000237379 LOC105371689 ENSG00000226330 PIK3C2B MDM4 RBBP5 DSTYK BLACAT1 NUCKS1 AL713965.1 ENSG00000285417 RUMY1 SRGAP2 FCMR C1orf116 CD55 CD46
PLXNA2 ENSG00000203706 HHAT LOC124904503 AL034351.3 RCOR3 SNX25P1 ENSG00000288738 NEK2-DT AC096637.1 LPGAT1 LPGAT1-AS1 DTL INTS7 PPP2R5A LINC02608 ENSG00000235182 FLVCR1 FLVCR1-DT VASH2 AL606537.1 ENSG00000283518 SMYD2 CENPF EPRS1
MTARC1 HLX HLX-AS1 ENSG00000289142 MIA3 BROX AIDA DISP1 TP53BP2 ENSG00000288999 WDR26 DNAH14 SRP9 ENSG00000272562 LINC01703 ENSG00000275406 STUM CTSBP1 CDC42BPA SNAP47 MIR5008 ENSG00000224566 TRIM11 RNF187 ENSG00000279306
RNA5SP18 ENSG00000183929 CCSAP ENSG00000288862 RN7SKP276 COG2 AGT CAPN9-AS1 RNA5SP79 C1orf198 ENSG00000223393 TTC13 SPRTN ENSG00000287450 DISC1 AL355472.2 AL355472.3 AL161640.2 AL160408.4 LINC01132 LINC02961 ENSG00000289377 TOMM20 ARID4B GGPS1
LGALS8 ENSG00000238085 FH SDCCAG8 CEP170 ZBTB18 ENSG00000289055 COX20 BX323046.2 KIF26B RNU6-1283P ENSG00000227728 SCCPDH LINC02897 SH3BP5L MIR3124 PGBD2 ZMYND11 DIP2C WDR37 IDI1 ENSG00000289994 ENSG00000229672 MANCR AKR1C4
AL355303.2 ENSG00000291045 LOC105376381 ENSG00000242147 ENSG00000230121 ITIH2 USP6NL USP6NL-AS1 CDC123 NUDT5 RNU6ATAC39P MCM10 PHYH SEPHS1 ENSG00000289585 BEND7 ENSG00000227175 DCLRE1C MEIG1 OLAH ACBD7 RPP38 RPP38-DT NMT2 MINDY3
AL358780.1 COMMD3 COMMD3-BMI1 ARMC3 OTUD1 AL512603.2 ARHGAP21 ENKUR ABI1 RNU6-490P MASTL YME1L1 AL355501.1 BAMBI RNA5SP308 ENSG00000290014 ENSG00000288874 MTPAP MAP3K8 AL590068.1 SPTLC1P1 ENSG00000289412 HMGB1P7 ARHGAP12 ENSG00000217094
ITGB1 ITGB1-DT LINC00838 PARD3 CUL2 AL117336.1 ZNF33B LOC105378268 ZNF487 AL450326.3 ZNF22-AS1 ZNF22 ZFAND4 PARGP1 TIMM23 SNORA74C-1 NCOA4 MSMB RPL23AP61 GLUD1P2 BMS1P1 ENSG00000254929 FRMPD2 ERCC6 TIMM23B-AGAP6
TIMM23B PARG ASAH2B AL589794.2 UBE2D1 BICC1 ANK3 ARID5B RPL21P92 ATOH7 RUFY2 DNA2 TET1 CCAR1 STOX1 HK1 AIFM2 SAR1A UNC5B SLC29A3 LOC105378353 DDIT4 DDIT4-AS1 MICU1 NUDT13
ECD FAM149B1 MRPS16 ENSG00000227540 RNU6-883P BMS1P4-AGAP5 GLUD1P3 BMS1P4 ENSG00000290737 SEC24C LOC124902453 ZSWIM8 PLAU VCL SAMD8 AC024603.1 RN7SL284P AL356753.1 TMEM254 ENSG00000230091 LINC00858 CCSER2 GRID1-AS2 AGAP11 ENSG00000234192
CFL1P1 IFIT3 LIPA IFIT5 PANK1 ENSG00000280560 ANKRD1 TNKS2 TNKS2-DT ENSG00000214549 RN7SL644P HHEX AL139124.1 ENSG00000276490 AL157834.1 CCNJ LCOR LOC112268065 FRAT1 ZDHHC16 EXOSC1 MORN4 ZFYVE27 DNMBP CPN1
ERLIN1 CHUK ENSG00000227492 CWF19L1 SEMA4G POLL DPCD PSD CUEDC2 SUFU ACTR1A ENSG00000166272 CYP17A1 ENSG00000213061 PTGES3P4 BORCS7 ENSG00000270316 AL358790.1 AS3MT SH3PXD2A STN1 SLK ENSG00000289744 LOC102724351 CFAP43
ITPRIP ADD3 MXI1 SMC3 SHOC2 ENSG00000288938 PLEKHS1 CCDC186 MIR2110 VWA2 PNLIPRP2 ENSG00000258114 RAB11FIP2 CASC2 LINC02944 FAM204A LINC00867 LINC03036 RGS10 ENSG00000234569 RPS8P4 TACC2 PLEKHA1 AL160290.1 LINC02641
ENSG00000232334 OAT EDRF1-DT EDRF1 AL158835.2 EDRF1-AS1 DOCK1 PTPRE MKI67 C10orf143 AL162274.1 JAKMIP3 LRRC27 STK32C PRAP1 MIR3944 CYP2E1 ENSG00000289568 PGGHG AC136475.3 IFITM2 ENSG00000288681 SIGIRR PTDSS2 CD151
AP006621.1 RNU6-1025P TOLLIP DUSP8 KRTAP5-AS1 KRTAP5-5 CTSD MIR483 TSSC4 ENSG00000275666 SLC67A1 ZNF195 ART5 PGAP2 RHOG RRM1 TRIM5 OR52N2 FHIP1B CNGA4 ENSG00000254712 AC107884.2 PPFIBP2 STK33 TRIM66
RPL27A DENND2B TMEM41B ENSG00000289518 SBF2 AMPD3 CTR9 ZBED5 ZBED5-AS1 LOC124902629 ENSG00000289919 GALNT18 ENSG00000254670 RRAS2 CYP2R1 C11orf58 PLEKHA7 ENSG00000290957 RPS13 SERGEF MRGPRX3 SAA4 ENSG00000212789 HPS5 GTF2H1
LDHA UEVLD E2F8 NAV2 ENSG00000270607 NAV2-AS3 ANO3 LGR4 LGR4-AS1 KIF18A ARL14EP ARL14EP-DT PAX6 HIPK3 FBXO3 LINC02722 CAT EHF FJX1 ENSG00000255226 MAPK8IP1 LARGE2 LOC101928894 F2 NR1H3
CELF1 RN7SL652P NUP160 OR10AK1P CNOT12 SLC43A3 RTN4RL2 UBE2L6 SERPING1 MIR130A CLP1 ZDHHC5 CTNND1 ENSG00000254601 ENSG00000255146 ZFP91 ENSG00000255073 AP001652.1 OSBP RN7SKP192 MS4A4E TMEM109 TMEM109-DT TMEM132A ENSG00000256196
ENSG00000255947 MYRF-AS1 TMEM258 FEN1 MIR611 FADS2 BEST1 SCGB1D2 MTA2 HNRNPUL2 HNRNPUL2-BSCL2 TAF6L AP001160.2 TMEM223 MIR6514 NXF1 STX5 STX5-DT SNHG1 SNORD25 SNORD27 SNORD26 SLC22A9 RCOR2 STIP1
ENSG00000288852 ENSG00000289486 PPP1R14B PPP1R14B-AS1 PLCB3 MIR192 MIR194-2 MIR194-2HG ATG2A NAALADL1 TIGD3 ENSG00000289231 ENSG00000279243 TALAM1 LTBP3 ZNRD2 ENSG00000260233 PCNX3 RELA RELA-DT KAT5 AP5B1 EFEMP2 SART1 BANF1
